Disease: Chronic Insomnia
Species: Homo sapiens
Database: DisGeNET, all sources
UMLS: C0751249
Class: Disease or Syndrome

Score 0.3 or more (4):
MEIS1, ADORA2A, GABRB3, LMX1B

Score below 0.1, mostly text-mined (2):
ENO2, S100B
